Organism: Homo sapiens
Source: Harmonizome dataset Reactome Pathways 2014
Set type: pathway

Genes (72):
ANAPC1, ANAPC10, ANAPC11, ANAPC2, ANAPC4, ANAPC5, ANAPC7, BUB1B, BUB3, CCNA1, CCNA2, CCNB1, CDC16, CDC20, CDC23, CDC26, CDC27, CDK1, MAD2L1, NEK2, PSMA1, PSMA2, PSMA3, PSMA4, PSMA5,
PSMA6, PSMA7, PSMA8, PSMB1, PSMB10, PSMB11, PSMB2, PSMB3, PSMB4, PSMB5, PSMB6, PSMB7, PSMB8, PSMB9, PSMC1, PSMC2, PSMC3, PSMC4, PSMC5, PSMC6, PSMD1, PSMD10, PSMD11, PSMD12, PSMD13,
PSMD14, PSMD2, PSMD3, PSMD4, PSMD5, PSMD6, PSMD7, PSMD8, PSMD9, PSME1, PSME2, PSME3, PSME4, PSMF1, PTTG1, RPS27A, UBA52, UBB, UBC, UBE2C, UBE2D1, UBE2E1

Set: APC/C:Cdc20 mediated degradation of mitotic proteins
Link: http://www.reactome.org/PathwayBrowser/#/R-HSA-176409
